# gut epithelium

Organism: Danio rerio
Source: ZFIN single-gene phenotypes, by affected structure or process
Aspect: zebrafish anatomy

Epithelium lining the lumen of the gut.

Genes whose perturbation gives this phenotype (12):
- dnmt1 (DNA methyltransferase 1): (flattened) dnmt1<pd1093/pd1093> ZDB-PUB-150303-1; (morphology) dnmt1<pd1093/pd1093> ZDB-PUB-150303-1
- pax2a (paired box 2a): (edematous) pax2a<tu29a/tu29a> ZDB-PUB-980916-3
- cse1l (chromosome segregation 1 like): (flattened) cse1l<s866/s866> ZDB-PUB-101018-11; (flattened) WT + MO1-cse1l ZDB-PUB-101018-11
- mecp2 (methyl CpG binding protein 2): (posterior region absent) mecp2<fh232/fh232>; pd1028Tg ZDB-PUB-171011-7
- mtor (mechanistic target of rapamycin kinase): (morphology) WT + MO1-mtor ZDB-PUB-070210-1
- utp25 (UTP25 small subunit processor component): (morphology) utp25<hi429Tg/hi429Tg> ZDB-PUB-020521-9
- mir145 (microRNA 145): (intestinal villus absent) WT + MO1-mir145 ZDB-PUB-091023-21; (morphology) TL + MO1-mir145 ZDB-PUB-120529-11
- septin15 (septin 15): (mislocalised) nl1Tg + MO1-septin15 ZDB-PUB-160427-3
- cxadr (CXADR cell adhesion molecule): (plasma membrane increased distance gut epithelium plasma membrane) AB + MO2-cxadr ZDB-PUB-071210-42; (structure) AB + MO2-cxadr ZDB-PUB-071210-42
- uhrf1 (ubiquitin-like with PHD and ring finger domains 1): (permeability) uhrf1<pd1092/pd1092>; pd1028Tg ZDB-PUB-150303-1; (brush border decreased size) uhrf1<pd1092/pd1092> ZDB-PUB-150303-1; (morphology) uhrf1<pd1092/pd1092> ZDB-PUB-150303-1; 2 more
- tert (telomerase reverse transcriptase): (chromosome, telomeric region decreased variability of size) tert<hu3430/hu3430> (AB) ZDB-PUB-130201-19; (chromosome, telomeric region decreased length) tert<hu3430/hu3430> (AB) ZDB-PUB-130201-19
- ihha (Indian hedgehog signaling molecule a): (decreased size) ihha<hu2131/hu2131> ZDB-PUB-110921-30

Further genes annotated to more specific terms (72):
ahctf1, aldh1a2, amn, apc, ascl1a, asxl1, atp6ap2, axin1, cdipt, cdx1b, celsr1a, chd8, chm, cubn, cyp7a1, dab2, dact2, ddx46, dhrs9, dhx15, dot1l, epg5, ezh2, fgf10a, gh1,
gle1, gli2a, hnf4a, klf6a, ltv1, mapk7, mib1, mllt10, mttp, myh11a, myo1b, myo5b, neurod1, nfe2, nor, npc1, nr1h4, nr3c1, nup107, pie, pik3c3, pllp, polr3b, ptbp1a, pwp2h,
rnpc3, rps6ka3a, sbds, sec13, shha, slc10a2, slc25a37, spint2, sst2, stat3, stf, stk11, tcf7l2, tm6sf2b, tp63, tpte, ttc7a, unc45a, unm_m140, unm_m750, vps33b, vps51

Identifier: ZFA:0005123
Parent terms: is a anatomical entity; is a epithelium; part of gut
Child terms with annotated genes: esophageal epithelium (6); intestinal epithelium (70)
